Gene list: Gastric acid production
Species: Homo sapiens
Database: Harmonizome dataset WikiPathways Pathways 2024
Link: https://www.wikipathways.org/pathways/WP2596.html
Set type: pathway
Association: protein-pathway associations from curated pathways
Measurement: association by literature curation

Genes (12):
- CBLIF (cobalamin binding intrinsic factor)
- CCK (cholecystokinin)
- CNPY3-GNMT (CNPY3-GNMT readthrough)
- GAST (gastrin)
- GRP (gastrin releasing peptide)
- MUC6 (mucin 6, oligomeric mucus/gel-forming (gene/pseudogene))
- PGA3 (pepsinogen A3)
- PGA4 (pepsinogen A4)
- PGA5 (pepsinogen A5)
- PGC (progastricsin)
- SCT (secretin)
- VIP (vasoactive intestinal peptide)
